Trachea_CT1_tracheobronchial smooth muscle cell
Homo sapiens, Harmonizome dataset HuBMAP ASCT+B Annotations

Link: http://purl.obolibrary.org/obo/CL_0019019
Set type: cell type
Association: gene-cell type associations from curated genetic association studies
Measurement: association by various assays and literature curation

Genes (11):
- DCN (decorin)
- COL1A2 (collagen type I alpha 2 chain)
- CNN1 (calponin 1)
- TAGLN (transgelin)
- SACK1D (scaffolding CK1 anchoring protein D)
- DES (desmin)
- LGR6 (leucine rich repeat containing G protein-coupled receptor 6)
- MFAP4 (microfibril associated protein 4)
- PLN (phospholamban)
- MYH11 (myosin heavy chain 11)
- ACTA2 (actin alpha 2, smooth muscle)
